Gene list: GOBP_REGULATION_OF_BONE_DEVELOPMENT
Species: Homo sapiens
Database: MSigDB 2026.2.Hs, GO biological process
Description: regulation of bone development
Exact source: GO:1903010

Members (7):
BGLAP GGCX GHRL KAT2A TAPT1 TMEM119 TNN
